# tail telangiectasia

Organism: Mus musculus
Source: Mouse Genome Informatics, Mammalian Phenotype annotations of single-gene genotypes

vascular lesion formed by dilation of a group of small blood vessels in the tail

Genes whose perturbation gives this phenotype (1):
- Eng (endoglin): Eng<tm1Mle>/Eng<+> PMID:10562296

Identifier: MP:0004177
Synonyms: tail telangiectases; tail telangiectasias; tail telangiectasis
Parent terms: is a telangiectasia
